Organism: Homo sapiens
Source: Enrichr library GO Cellular Component 2026
Set type: genes annotated to a Gene Ontology cellular component
Resource: http://www.geneontology.org/

Genes (336):
ZYX, NDRG1, DSC2, MICALL2, NIBAN2, CDH18, KRT18, DSG3, STXBP6, TGFB1I1, CLDN2, MAP2K2, MPP2, DLG5, CTNNB1, CLDN18, GRHL2, GJB2, LLGL2, LIMD1, CLDN4, PDLIM7, LDB3, CLDN10, CDH26,
STX3, NF2, FAT1, TRPV4, PTPRK, GJA4, CDH24, CD53, DES, ADAM17, PVR, DSG4, NECTIN3, CXADR, EIF4G2, ESAM, KRIT1, CDH11, NECTIN2, DLG1, ANXA1, LIMS1, RAPGEF2, PKD2, LSR,
SNAP23, SCRIB, CLDN20, ADD1, AMTN, LIN7C, RHOA, EZR, FERMT2, CCDC85C, ACTB, MARVELD2, CLDN17, WDR1, FLCN, CTNND1, DSP, CDH3, CDH4, PAK2, MSN, MAGI1, FRMD6, TEK, CDH1,
TJP1, RAB10, MAGI3, MAP3K1, OCLN, MPP3, COL17A1, PDZD11, CDH6, PARD3, TRPC4, PKP1, S100A11, CDH22, FBF1, CADM1, CTNND2, GAB1, TIAM1, NPHP4, CDH19, PKP4, SDCCAG8, FAT2, EPHA2,
PCDH1, AHNAK, MAPK15, STEAP1, HPN, COPS3, NECTIN4, TMIGD1, SIRT2, CLDN11, MPP7, PAK1, VCL, PDLIM1, ARVCF, CADM4, LIN7A, AJAP1, PARD6B, PLEKHG4B, PACSIN2, CELSR1, CELSR3, CNKSR1, FRMD5,
RAP2C, MAGI2, FLOT1, SORBS1, NPHS1, DCHS2, PALS1, CELSR2, CDH8, PPP1CA, PDLIM3, DSC1, FLRT1, BMPR2, HEPACAM, DSC3, LRRC7, DSG1, CNOT12, FLNA, FRMD4B, BAIAP2, PDLIM2, TJP2, YAP1,
PARK7, DLG3, ABI2, GJC1, KLHL24, PARD3B, PLEKHG5, ACTN1, BAIAP2L1, GJB3, CDCA3, PRKCZ, TENM2, WNK3, JAM2, CRB3, ADGRL3, CDH2, PDLIM5, CDH9, BAIAP2L2, APOLD1, VSIG10L2, CCDC85A, CADM3,
FGFRL1, FAT4, MYO1E, MPP4, CDSN, AJUBA, SHROOM4, LLGL1, CLIC4, TRIM29, PANX1, PARD6A, POF1B, NIN, PALS2, CDH13, RPGRIP1L, CASK, APC, NHERF4, PTK7, ITGB3, SRC, PRKCI, SDCBP,
DSG2, NOTCH1, CLDN1, CRB2, DLG4, SMAD7, IGSF11, TLN1, CTNNA1, PECAM1, NPHP1, DLG2, MYH2, PDZD2, ALOX15B, DLL1, NECTIN1, PKN2, CLDN3, CLDN15, ILDR1, RASIP1, STARD10, FAT3, GJA1,
ITGA5, SPTBN4, LUZP1, USP53, AJM1, PXN, SHROOM1, CDH7, ANXA2, TWF1, GJC2, PRICKLE4, CLDN19, PAK4, PARD6G, JAM3, CDHR2, CLDN16, FRMD1, MTDH, CDC42BPB, CYTH3, CDHR3, PKP3, AQP3,
CDH15, CDH20, ACTG1, RDX, CDH5, PKP2, PANX3, RND1, GJA5, CDH12, WTIP, PNN, LPXN, VANGL2, FGFR4, KRT80, KIAA1210, NPHS2, SHROOM2, DNMBP, F11R, CCDC85B, UBA1, AQP7, PATJ,
AFDN, FRMD4A, ECT2, KIRREL2, FLOT2, FLRT2, LIMS2, KIRREL3, HEG1, B4GALT1, AHI1, ADGRB1, RAP1B, CTNNA2, TMOD3, KAZN, CRB1, MPP1, VSIG10, NRAP, CNN2, CDC42EP4, PTPRJ, MICALL1, ILDR2,
FRS2, CTNNA3, PGM5, SAPCD2, CLDN25, KIRREL1, MLC1, LIN7B, CDH17, VEGFA, CDH10, CEACAM1, SHROOM3, FSCN1, JUP, JAG1, PLPP3, GJB6, EHD4, TMEM47, CLDN5, OPALIN, CDC42BPA, CNN3, EPB41L3,
PERP, PDLIM4, HMCN1, SH3BP1, CDC42EP1, MYADM, CCN3, PTPRU, JCAD, RAP2B, PTPRM

Gene list: Cell-cell Junction (GO:0005911)
